GO term: thiosulfate transmembrane transporter activity
Species: Danio rerio
Database: Gene Ontology annotations
Description: Enables the transfer of thiosulfate ions, HS2O3(1-), from one side of a membrane to the other.
Identifier: GO:0015117
Synonyms: thiosulphate transporter activity
Parent terms: is a sulfur compound transmembrane transporter activity
Aspect: molecular function
Evidence codes: IBA biological aspect of ancestor

Genes annotated directly (1):
- slc25a10a (solute carrier family 25 member 10a): enables, IBA
